Organism: Caenorhabditis elegans
Source: WormEnrichr library RNAi Phenotypes WormBase 2018
Set type: genes associated with a phenotype

Genes (26):
- spd-5 (Spindle-defective protein 5)
- mat-3 (Cell division cycle protein 23 homolog)
- cyp-31A2 (CYtochrome P450 family)
- sep-1 (Separin homolog sep-1)
- cyp-31A5 (CYtochrome P450 family)
- ubq-2 (Ubiquitin)
- rho-1 (Ras-like GTP-binding protein rhoA)
- cdc-26 (Anaphase-promoting complex subunit CDC26)
- spd-2 (Spindle-defective protein 2)
- ben-1 (Tubulin beta chain)
- fasn-1 (Fatty acid synthase)
- cyp-31A3 (CYtochrome P450 family)
- pod-1 (Coronin-7)
- pkc-3 (Protein kinase C-like 3)
- cdc-42 (Cell division control protein 42 homolog)
- par-5 (14-3-3 domain-containing protein;14-3-3-like protein 1)
- rab-11.1 (Ras-related protein rab-11.1)
- ect-2 (Protein ECT2)
- tbb-2 (Tubulin beta-2 chain)
- ubq-1 (Ubiquitin-related)
- tbb-1 (Tubulin beta chain)
- emb-8 (NADPH--cytochrome P450 reductase)
- par-2 (RING-type domain-containing protein)
- fzy-1 (WD repeat-containing protein fzy-1)
- zyg-9 (Zygote defective protein 9)
- par-6 (Partitioning defective protein 6)

Set: embryonic polarity variant WBPhenotype:0000034
